Organism: Homo sapiens
Source: miEAA, miRWalk GO mature

microRNAs (2):
hsa-miR-124-3p, hsa-miR-149-5p

microRNA set: GO0030042 actin filament depolymerization
